# Hyperphenylalaninemia Due to 6-Pyruvoyltetrahydropterin Synthase Deficiency (ptps)

Organism: Rattus norvegicus
Source: SMPDB, Enrichment Map gene sets
Note: members projected from human orthologs

Genes (8):
Akr1b1, Cbr1, Dhfr, Gch1, Gchfr, Pts, Qdpr, Spr

Identifier: SMP0000488
